# myeloid cell apoptotic process

Organism: Mus musculus
Source: Gene Ontology annotations
Aspect: biological process
Evidence codes: IDA direct assay; IMP mutant phenotype

Any apoptotic process in a myeloid cell, a cell of the monocyte, granulocyte, mast cell, megakaryocyte, or erythroid lineage.

Genes annotated directly (4):
- Il3 (interleukin 3): acts upstream of or within, IDA (occurs in myeloid cell) PMID:9202146
- Arf6 (ARF GTPase 6): acts upstream of or within, IMP (occurs in fetal derived definitive erythrocyte; occurs in liver) PMID:16880525
- Bap1 (Brca1 associated protein 1): involved in, IMP PMID:22878500
- Lipa (lipase A, lysosomal acid type): acts upstream of or within, IMP PMID:20348241; IMP PMID:24287405

Further genes annotated to more specific terms (4):
Ifng, Il6, Itgam, Plekho2

Identifier: GO:0033028
Synonyms: apoptosis of myeloid cells
Parent terms: is a apoptotic process
Child terms with annotated genes: neutrophil apoptotic process (3); macrophage apoptotic process (1)
